Organism: Xenopus laevis
Source: Alliance of Genome Resources disease annotations
Evidence codes: IEA electronic annotation

Associated genes (2):
- kcnj13.L (potassium inwardly rectifying channel subfamily J member 13 L homeolog): implicated via orthology, IEA based on KCNJ13 (Hsa)
- kcnj13.S (potassium inwardly rectifying channel subfamily J member 13 S homeolog): implicated via orthology, IEA based on KCNJ13 (Hsa)

Disease: snowflake vitreoretinal degeneration
An eye degenerative disease characterized by fibrillar degeneration of the vitreous humor, early-onset cataract, minute crystalline deposits in the neurosensory retina, and retinal detachment that has material basis in heterozygous mutation in KCNJ13 on chromosome 2q37.1.
Identifier: DOID:0111570
Synonyms: snowflake degeneration in hereditary vitreoretinal degeneration; SVD; vitreoretinal degeneration, Snowflake type
Parent terms: is a autosomal dominant disease; is a retinal degeneration; is a eye degenerative disease
